# GO0043654 recognition of apoptotic cell

Organism: Mus musculus
Source: miEAA, miRWalk GO mature

microRNAs (3):
mmu-miR-124-3p mmu-miR-425-5p mmu-miR-9-5p
